Organism: Gallus gallus
Source: miRDB v6.0
Method: targets predicted by MirTarget, scored from 50 to 100; a score above 80 is most likely real

Predicted targets, score 80 to 90 (80):
- MAN1C1 (mannosidase, alpha, class 1C, member 1)
- CBP8G1 (corneous beta protein family 8 subfamily G member 1)
- SLC1A4 (solute carrier family 1 member 4)
- MYPN (myopalladin)
- LOC101751874 (uncharacterized LOC101751874)
- POLL (DNA polymerase lambda)
- TCHP (trichoplein keratin filament binding)
- IPO9 (importin 9)
- BCDIN3D (BCDIN3 domain containing RNA methyltransferase)
- MOB4 (MOB family member 4, phocein)
- INO80D (INO80 complex subunit D)
- ATP10D (ATPase phospholipid transporting 10D (putative))
- ABCG4 (ATP binding cassette subfamily G member 4)
- IGBP1 (immunoglobulin (CD79A) binding protein 1)
- SMG1 (SMG1, nonsense mediated mRNA decay associated PI3K related kinase)
- TMEM161B (transmembrane protein 161B)
- GAS7 (growth arrest specific 7)
- CHMP7 (charged multivesicular body protein 7)
- GLO1 (glyoxalase I)
- TRIM67 (tripartite motif containing 67)
- SIK1 (salt inducible kinase 1)
- SMIM8 (small integral membrane protein 8)
- HSD17B13 (hydroxysteroid 17-beta dehydrogenase 13)
- ZNF800 (zinc finger protein 800)
- MAU2 (MAU2 sister chromatid cohesion factor)
- TBC1D7 (TBC1 domain family member 7)
- LTK (leukocyte receptor tyrosine kinase)
- MTFR1L (mitochondrial fission regulator 1 like)
- PLS3 (plastin 3)
- RAB8B (RAB8B, member RAS oncogene family)
- KIF3B (kinesin family member 3B)
- SNX12 (sorting nexin 12)
- CKAP2 (cytoskeleton associated protein 2)
- KLF15 (Kruppel like factor 15)
- ANGPT1 (angiopoietin 1)
- CHRNA6 (cholinergic receptor nicotinic alpha 6 subunit)
- NIPA1 (non imprinted in Prader-Willi/Angelman syndrome 1)
- HEATR5B (HEAT repeat containing 5B)
- USP3 (ubiquitin specific peptidase 3)
- TSG101 (tumor susceptibility gene 101)
- TMEM11 (transmembrane protein 11)
- FAM169A (family with sequence similarity 169 member A)
- CNR1 (cannabinoid receptor 1)
- STRBP (spermatid perinuclear RNA binding protein)
- NOL4 (nucleolar protein 4)
- CHST13 (carbohydrate sulfotransferase 13)
- MRPS33 (mitochondrial ribosomal protein S33)
- RASA2 (RAS p21 protein activator 2)
- ZBTB43 (zinc finger and BTB domain containing 43)
- KHDC4 (KH domain containing 4, pre-mRNA splicing factor)
- CAPZB (capping actin protein of muscle Z-line beta subunit)
- LOC418421 (suppressor of tumorigenicity 14 protein homolog)
- XKR6 (XK related 6)
- KCNJ15 (potassium inwardly rectifying channel subfamily J member 15)
- CREBRF (CREB3 regulatory factor)
- SNW1 (SNW domain containing 1)
- ODR4 (odr-4 GPCR localization factor homolog)
- LOC419080 (olfactory receptor 51G2-like)
- MACO1 (macoilin 1)
- FBXO4 (F-box protein 4)
- DYNC2H1 (dynein cytoplasmic 2 heavy chain 1)
- MYLK3 (myosin light chain kinase 3)
- TSHZ2 (teashirt zinc finger homeobox 2)
- C3orf70 (chromosome 3 open reading frame 70)
- BCR (BCR activator of RhoGEF and GTPase)
- PNISR (PNN interacting serine and arginine rich protein)
- PAPLN (papilin, proteoglycan like sulfated glycoprotein)
- NCAM1 (neural cell adhesion molecule 1)
- ALDH1A3 (aldehyde dehydrogenase 1 family member A3)
- CDIN1 (CDAN1 interacting nuclease 1)
- SLC14A2 (solute carrier family 14 member 2)
- MMACHC (methylmalonic aciduria (cobalamin deficiency) cblC type, with homocystinuria)
- IMPAD1 (inositol monophosphatase domain containing 1)
- CNOT8 (CCR4-NOT transcription complex subunit 8)
- TCP11L1 (t-complex 11 like 1)
- C3H8ORF80 (chromosome 3 open reading frame, human C8orf80)
- MARCHF1 (membrane associated ring-CH-type finger 1)
- TCF3 (transcription factor 3)
- EPHB2 (EPH receptor B2)
- NFE2L1 (nuclear factor, erythroid 2 like 1)

Predicted targets, score 90 to 100 (39):
- ANKRD12 (ankyrin repeat domain 12)
- APAF1 (apoptotic peptidase activating factor 1)
- CADM2 (cell adhesion molecule 2)
- CALM1 (calmodulin 1)
- CARD11 (caspase recruitment domain family member 11)
- CDKL5 (cyclin dependent kinase like 5)
- CFAP44 (cilia and flagella associated protein 44)
- CGA (glycoprotein hormones, alpha polypeptide)
- CST3 (cystatin C)
- DNAJC25 (DnaJ heat shock protein family (Hsp40) member C25)
- EBF2 (EBF transcription factor 2)
- FBXL3 (F-box and leucine rich repeat protein 3)
- FBXO45 (F-box protein 45)
- FGFR1OP2 (FGFR1 oncogene partner 2)
- FRK (fyn related Src family tyrosine kinase)
- HTT (huntingtin)
- IDH3A (isocitrate dehydrogenase 3 (NAD(+)) alpha)
- ITGB8 (integrin subunit beta 8)
- KCNA1 (potassium voltage-gated channel subfamily A member 1)
- KCNK9 (potassium two pore domain channel subfamily K member 9)
- KIF18A (kinesin family member 18A)
- MAP2K2 (mitogen-activated protein kinase kinase 2)
- MAP3K9 (mitogen-activated protein kinase kinase kinase 9)
- PDZRN4 (PDZ domain containing ring finger 4)
- PRKCA (protein kinase C alpha)
- PSMC3 (proteasome 26S subunit, ATPase 3)
- RPRD1B (regulation of nuclear pre-mRNA domain containing 1B)
- SEPTIN5 (septin 5)
- SERINC5 (serine incorporator 5)
- SMG5 (SMG5, nonsense mediated mRNA decay factor)
- SNX25 (sorting nexin 25)
- SOUL (SOUL protein)
- SPATA13 (spermatogenesis associated 13)
- ST3GAL1 (ST3 beta-galactoside alpha-2,3-sialyltransferase 1)
- TRAF3 (TNF receptor associated factor 3)
- TXNDC9 (thioredoxin domain containing 9)
- UBE2H (ubiquitin conjugating enzyme E2 H)
- USP6NL (USP6 N-terminal like)
- YTHDF1 (YTH N6-methyladenosine RNA binding protein 1)

Transcript models since retired from RefSeq, score 80 or more (115):
- XM_001233227
- XM_001233229
- XM_004937316
- XM_004938217
- XM_004938296
- XM_004942018
- XM_004942211
- XM_004944592
- XM_004949174
- XM_004949811
- XM_015275131
- XM_015275241
- XM_015276562
- XM_015277054
- XM_015277954
- XM_015278187
- XM_015278953
- XM_015278958
- XM_015279011
- XM_015279125
- XM_015279411
- XM_015279412
- XM_015279413
- XM_015279414
- XM_015279415
- XM_015279417
- XM_015279429
- XM_015279813
- XM_015281308
- XM_015282619
- XM_015283081
- XM_015283174
- XM_015283387
- XM_015283388
- XM_015284635
- XM_015285083
- XM_015286166
- XM_015286167
- XM_015286168
- XM_015286311
- XM_015286315
- XM_015286317
- XM_015286320
- XM_015286329
- XM_015286332
- XM_015286338
- XM_015286341
- XM_015286401
- XM_015286402
- XM_015286403
- XM_015286404
- XM_015286405
- XM_015286406
- XM_015286407
- XM_015286408
- XM_015286409
- XM_015286410
- XM_015286411
- XM_015287818
- XM_015287823
- XM_015288775
- XM_015288776
- XM_015288777
- XM_015288780
- XM_015288782
- XM_015288854
- XM_015292547
- XM_015292907
- XM_015292908
- XM_015292909
- XM_015292910
- XM_015292911
- XM_015292912
- XM_015292913
- XM_015292914
- XM_015292915
- XM_015292916
- XM_015292917
- XM_015292918
- XM_015292919
- XM_015293361
- XM_015293770
- XM_015294163
- XM_015294165
- XM_015295215
- XM_015295220
- XM_015296384
- XM_015296385
- XM_015296386
- XM_015296394
- XM_015297700
- XM_015297705
- XM_015297731
- XM_015297738
- XM_015298033
- XM_015298034
- XM_015298035
- XM_015298036
- XM_015298037
- XM_015298038
- XM_015298040
- XM_015298041
- XM_015298043
- XM_015298207
- XM_015298208
- XM_015298319
- XM_015299182
- XM_015299183
- XM_015299192
- XM_015299238
- XM_015299764
- XM_015301374
- XM_417330
- XM_424842
- XM_425161

microRNA: gga-miR-3539
